Organism: Bos taurus
Source: Gene Ontology annotations
Aspect: biological process
Evidence codes: IEA electronic annotation; ISS sequence or structural similarity

Genes annotated directly (1):
- ZP3 (zona pellucida glycoprotein 3): involved in, ISS

Genes annotated directly: involved in, IEA (4):
- MIA3 (MIA SH3 domain ER export factor 3)
- NCKAP1L (NCK associated protein 1 like)
- TNFRSF18 (TNF receptor superfamily member 18)
- TNFSF18 (TNF superfamily member 18)

Further genes annotated to more specific terms (55):
A0AAA9TJD5 ABL1 ADAM10 ADAM17 AGER AIF1 ASCL2 C1QBP CCL3 CCL5 CCR1 CCR2 CCR6 CD74 CD99 CMKLR1 CREB3 CX3CR1 CXCL10 CXCL17 DNM1L DOCK8 EDN2 F2RL1 FADD
FUT4 FUT7 IL23A JAM2 LGMN LOC529196 LYVE1 MADCAM1 MCU MMP14 MSTN OXSR1 P4HB PGF PTK2B PTN PYCARD RAC1 RHOA RIPOR2 S100A14 SWAP70 THY1 TMSB4 TREM2
VEGFA VEGFB WNK1 WNT5A ZNF580

GO term: positive regulation of leukocyte migration
Any process that activates or increases the frequency, rate, or extent of leukocyte migration.
Identifier: GO:0002687
Synonyms: positive regulation of immune cell migration; positive regulation of leucocyte migration; up regulation of leukocyte migration; up-regulation of leukocyte migration; upregulation of leukocyte migration
Parent terms: is a positive regulation of immune system process; is a regulation of leukocyte migration; is a positive regulation of cell migration
Regulates: positively regulates leukocyte migration
Child terms with annotated genes: positive regulation of leukocyte chemotaxis (38); positive regulation of cellular extravasation (6); positive regulation of mononuclear cell migration (35); positive regulation of neutrophil migration (12)
